Smooth Muscle Contraction R-HSA-445355
Homo sapiens, Enrichr library Reactome 2022

Set type: genes taking part in a curated pathway
Resource: https://reactome.org/download-data

Genes (43):
ACTA2 ACTG2 ALDH2 ANXA1 ANXA2 ANXA6 CACNA1G CACNA1H CALD1 CALM1 CAV3 DYSF ENTHD1 GUCY1A1 GUCY1A2 GUCY1B1 ITGA1 ITGB5 LMOD1 MYH11 MYL10 MYL11 MYL12A MYL12B MYL5
MYL6 MYL6B MYL7 MYL9 MYLK PDE5A PKN1 PKN2 PXDN SORBS1 SORBS3 TLN1 TPM1 TPM2 TPM3 TPM4 TRIM72 VCL
